Relations of Homo sapiens FKBP5 in curated interaction databases, through Pathway Commons

FKBP5 interacts with AAR2 (IntAct) [PMID 25036637]; ABCE1 (BioGRID) [PMID 35271311]; ABHD15 (IntAct/BioGRID) [PMID 28514442]; ACOT9 (BioGRID) [PMID 35831314]; ACTG1 (BioGRID) [PMID 35831314]; ADCK1 (IntAct/BioGRID) [PMID 32707033]; AGO1 (IntAct/BioGRID) [PMID 24778252, 25036637, 28363942, 33961781, 35271311]; AGO2 (IntAct/BioGRID) [PMID 25036637, 29395067, 35271311]; AGO3 (IntAct/BioGRID) [PMID 26186194, 28514442, 33961781, 35271311]; AGO4 (BioGRID) [PMID 33961781]; AHSA1 (IntAct/BioGRID) [PMID 25036637, 35271311]; AKT1 (BioGRID) [PMID 20605778, 28363942, 30734931]; AKT2 (BioGRID) [PMID 28363942]; AKT3 (IntAct/BioGRID) [PMID 28514442, 33961781]; ALDH1B1 (BioGRID) [PMID 35271311, 35831314]; ALDH9A1 (BioGRID) [PMID 35831314]; AMACR (IntAct/BioGRID) [PMID 28514442, 33961781]; AMHR2 (BioGRID) [PMID 33961781]; AMY1A (BioGRID) [PMID 33961781]; AMY1B (BioGRID) [PMID 33961781]; AMY1C (BioGRID) [PMID 33961781]; ANAPC1 (BioGRID) [PMID 35271311]; ANAPC5 (BioGRID) [PMID 35271311]; ANKK1 (IntAct/BioGRID) [PMID 32707033]; ANKMY2 (IntAct/BioGRID) [PMID 25036637].
FKBP5 interacts with AP2B1 (BioGRID) [PMID 35831314]; APP (BioGRID) [PMID 21832049]; AR (BioGRID) [PMID 20048054, 20661446, 28363942, 35785414]; ARAF (IntAct/BioGRID) [PMID 25036637, 25852190, 29777862, 32707033]; ARMCX5 (BioGRID) [PMID 35271311]; ASNSD1 (BioGRID) [PMID 35271311]; ATG7 (IntAct/BioGRID) [PMID 28514442]; ATP6V0A4 (BioGRID) [PMID 33961781]; ATR (BioGRID) [PMID 35271311]; AURKA (BioGRID) [PMID 32989298]; AURKB (IntAct/BioGRID) [PMID 25036637, 32707033]; AURKC (IntAct/BioGRID) [PMID 26186194, 28514442, 33961781]; BAG3 (BioGRID) [PMID 35831314]; BAP1 (BioGRID) [PMID 35446349]; BBS1 (BioGRID) [PMID 33961781]; BCKDK (IntAct/BioGRID) [PMID 32707033]; BLK (IntAct/BioGRID) [PMID 32707033]; BRAF (BioGRID) [PMID 27034005, 33961781]; BRD4 (BioGRID) [PMID 32416067]; BUB1 (BioGRID) [PMID 35271311]; C12orf76 (IntAct) [PMID 25036637]; C5orf34 (BioGRID) [PMID 35271311]; CACYBP (IntAct/BioGRID) [PMID 25036637, 35271311]; CAD (BioGRID) [PMID 35271311]; CALU (IntAct) [PMID 25036637].
FKBP5 interacts with CAMK2D (IntAct) [PMID 29426014]; CAMK2G (IntAct/BioGRID) [PMID 32707033, 33961781]; CAMKK2 (BioGRID) [PMID 33961781, 35271311]; CAMKV (IntAct/BioGRID) [PMID 32707033]; CAP1 (BioGRID) [PMID 35831314]; CAPZB (BioGRID) [PMID 35271311]; CCDC57 (IntAct) [PMID 25036637]; CDC37 (IntAct/BioGRID/HPRD) [PMID 14743216, 24981860, 25036637, 33961781, 35271311, 35831314]; CDC37L1 (IntAct/BioGRID) [PMID 25036637]; CDK1 (BioGRID) [PMID 35271311]; CDK10 (BioGRID) [PMID 33961781]; CDK11A (IntAct/BioGRID) [PMID 25036637, 28514442, 33961781, 35271311]; CDK11B (BioGRID) [PMID 33961781, 35271311]; CDK13 (IntAct/BioGRID) [PMID 25036637, 26186194, 28514442, 32707033, 33961781]; CDK15 (IntAct/BioGRID) [PMID 23602568, 25036637, 26186194, 28514442, 33961781]; CDK18 (BioGRID) [PMID 26186194, 28514442, 33961781]; CDK20 (IntAct/BioGRID) [PMID 32707033]; CDK3 (IntAct/BioGRID) [PMID 26186194, 28514442, 33961781]; CDK4 (IntAct/BioGRID) [PMID 25036637, 26186194, 28514442, 32707033, 33961781]; CDK5 (BioGRID) [PMID 26602018]; CDK5RAP1 (BioGRID) [PMID 35271311]; CDK6 (IntAct/BioGRID) [PMID 28514442, 33961781]; CDK7 (IntAct/BioGRID) [PMID 26186194, 28514442, 33961781, 36042349]; CDK9 (IntAct/BioGRID) [PMID 17643375, 23455922, 23602568, 24981860, 25036637, 26186194 and 5 more]; CDKL1 (IntAct/BioGRID) [PMID 26186194, 28514442, 32707033, 33961781].
FKBP5 interacts with CDKL2 (BioGRID) [PMID 33961781]; CDKL4 (IntAct/BioGRID) [PMID 26186194, 28514442, 33961781]; CFAP298 (BioGRID) [PMID 35271311]; CHD7 (BioGRID) [PMID 35271311]; CHMP2A (BioGRID) [PMID 35831314]; CHORDC1 (IntAct/BioGRID) [PMID 25036637]; CHUK (BIND/IntAct/DIP/BioGRID/HPRD) [PMID 14743216, 25036637, 33961781, 35271311]; CILK1 (IntAct/BioGRID) [PMID 32707033, 33961781]; CLIC3 (BioGRID) [PMID 33961781]; CLK3 (IntAct/BioGRID) [PMID 23602568, 28514442, 32707033, 33961781]; CLUAP1 (BioGRID) [PMID 29615496]; CMA1 (BioGRID) [PMID 33961781]; COX5A (BioGRID) [PMID 35271311]; CPSF1 (BioGRID) [PMID 35271311]; CSNK1A1 (IntAct/BioGRID) [PMID 27684187, 32707033]; CST4 (BioGRID) [PMID 33961781]; CTC1 (BioGRID) [PMID 35271311]; CTCFL (IntAct) [PMID 25036637]; DCLK2 (IntAct/BioGRID) [PMID 32707033]; DDX1 (BioGRID) [PMID 35831314]; DDX11 (BioGRID) [PMID 35271311]; DDX17 (BioGRID) [PMID 35831314]; DDX18 (BioGRID) [PMID 35271311]; DDX52 (BioGRID) [PMID 35271311]; DDX59 (BioGRID) [PMID 35271311].
FKBP5 interacts with DDX6 (BioGRID) [PMID 35831314]; DEPDC1 (BioGRID) [PMID 35271311]; DET1 (IntAct) [PMID 25036637]; DHX33 (BioGRID) [PMID 35271311]; DHX57 (IntAct) [PMID 25036637]; DICER1 (BioGRID) [PMID 28363942]; DLAT (BioGRID) [PMID 35271311]; DNA2 (BioGRID) [PMID 35271311]; DNAAF10 (BioGRID) [PMID 35271311]; DNAJB13 (BioGRID) [PMID 33957083]; DNAJB5 (BioGRID) [PMID 33957083]; DNAJB6 (IntAct/BioGRID) [PMID 25036637, 35271311]; DNAJB8 (BioGRID) [PMID 33957083]; DNAJC11 (BioGRID) [PMID 33957083, 35271311]; DNAJC12 (BioGRID) [PMID 33957083]; DNAJC21 (BioGRID) [PMID 35271311]; DNAJC27 (BioGRID) [PMID 33957083]; DNM3 (IntAct) [PMID 25036637]; DRG1 (BioGRID) [PMID 35271311]; DRG2 (BioGRID) [PMID 33957083]; DUSP2 (BioGRID) [PMID 27432908]; DUSP8 (BioGRID) [PMID 27432908]; DUT (BioGRID) [PMID 26344197]; DYRK1B (IntAct/BioGRID) [PMID 32707033]; DYRK4 (IntAct/BioGRID) [PMID 32707033].
FKBP5 interacts with EEF1AKMT3 (BioGRID) [PMID 33961781]; EFTUD2 (BioGRID) [PMID 35271311]; EGFR (IntAct/BioGRID) [PMID 25036637, 34591612]; EGLN1 (IntAct/BioGRID) [PMID 25036637, 31763849]; EIF2AK1 (IntAct/BioGRID) [PMID 32707033, 35271311]; ELP1 (BioGRID) [PMID 35271311]; ELP2 (BioGRID) [PMID 35271311]; EML4 (BioGRID) [PMID 35271311]; EPHB4 (BioGRID) [PMID 33961781]; EPHB6 (IntAct/BioGRID) [PMID 33961781, 35384245]; EPM2A (BioGRID) [PMID 28675297]; ERBB2 (IntAct) [PMID 25036637]; ESPL1 (BioGRID) [PMID 35271311]; ESR1 (BioGRID) [PMID 9222609, 27483141]; FAM120A (BioGRID) [PMID 35271311]; FANCI (BioGRID) [PMID 35271311]; FASN (BioGRID) [PMID 35271311]; FASTK (IntAct/BioGRID) [PMID 32707033]; FBH1 (IntAct) [PMID 25036637]; FBXL14 (IntAct) [PMID 25036637]; FBXO25 (IntAct) [PMID 25036637]; FBXW7 (BioGRID) [PMID 25720964]; FER (BioGRID) [PMID 33961781]; FES (BioGRID) [PMID 9222609]; FGR (IntAct/BioGRID) [PMID 31980649].
FKBP5 interacts with FKBP8 (BioGRID) [PMID 35271311]; FLII (BioGRID) [PMID 35271311]; FLNB (BioGRID) [PMID 35831314]; FOXD4L6 (IntAct) [PMID 25036637]; FSBP (BioGRID) [PMID 35271311]; FZR1 (BioGRID) [PMID 33306668]; G6PD (BioGRID) [PMID 35271311]; GABRB1 (IntAct) [PMID 25036637]; GART (BioGRID) [PMID 35831314]; GEMIN5 (BioGRID) [PMID 35271311]; GGH (BioGRID) [PMID 33961781]; GLMN (IntAct/BioGRID) [PMID 25036637, 31490997, 33961781, 35271311]; GRK6 (IntAct/BioGRID) [PMID 32707033]; GSK3B (BioGRID) [PMID 33961781]; GSTM3 (BioGRID) [PMID 35831314]; GTF3C5 (IntAct) [PMID 25036637]; HACD3 (BioGRID) [PMID 35271311]; HAUS5 (BioGRID) [PMID 35271311]; HCFC1 (BioGRID) [PMID 35271311]; HGH1 (IntAct/BioGRID) [PMID 25036637]; HIPK4 (IntAct/BioGRID) [PMID 32707033]; HLA-A (IntAct) [PMID 34591642]; HNRNPA3 (BioGRID) [PMID 35831314]; HNRNPH1 (BioGRID) [PMID 26760575]; HNRNPL (BioGRID) [PMID 28611215].
FKBP5 interacts with HNRNPM (BioGRID) [PMID 35831314]; HPS3 (BioGRID) [PMID 35271311]; HSF1 (BioGRID) [PMID 9222609]; HSF4 (IntAct/BioGRID) [PMID 25036637]; HSP90AA1 (IntAct/BioGRID/HPRD) [PMID 9001212, 10642522, 12538866, 14743216, 19875381, 20048054 and 11 more]; HSP90AB1 (IntAct/DIP/BioGRID/HPRD) [PMID 14743216, 21170051, 25036637, 30382094, 35271311, 35831314]; HSP90AB2P (BioGRID) [PMID 35271311]; HSP90AB4P (BioGRID) [PMID 35271311]; HSPA1L (BioGRID) [PMID 35271311]; HSPA4 (BioGRID) [PMID 20661446]; HSPA8 (BioGRID) [PMID 35271311, 35831314]; IARS2 (BioGRID) [PMID 35271311]; IBTK (BioGRID) [PMID 35271311]; IDE (BioGRID) [PMID 35831314]; IFT56 (BioGRID) [PMID 35271311]; IKBKB (IntAct/BioGRID) [PMID 21903422, 33961781, 35271311]; IKBKE (IntAct/DIP/BioGRID/HPRD) [PMID 14743216]; IKBKG (IntAct/BioGRID) [PMID 25036637, 33961781, 35271311]; ILK (IntAct/BioGRID) [PMID 25036637, 32707033]; INSRR (BioGRID) [PMID 33961781]; IPO5 (BioGRID) [PMID 35271311]; IRAK1 (IntAct/BioGRID) [PMID 32707033, 35271311]; IRAK3 (BioGRID) [PMID 33961781]; IRS4 (IntAct/BioGRID) [PMID 25036637]; JAK3 (IntAct/BioGRID) [PMID 32707033].
FKBP5 interacts with KDM4B (BioGRID) [PMID 35271311]; KDM6B (BioGRID) [PMID 30224337]; KEAP1 (IntAct) [PMID 34591642]; KIAA1549 (BioGRID) [PMID 27034005, 33961781]; KIFBP (IntAct/BioGRID) [PMID 25036637, 35271311]; KLHL1 (IntAct) [PMID 25036637]; KSR2 (IntAct/BioGRID) [PMID 25036637, 32707033]; KTN1 (BioGRID) [PMID 35831314]; LARP7 (BioGRID) [PMID 29845934]; LATS1 (BioGRID) [PMID 35271311]; LATS2 (IntAct/BioGRID) [PMID 32707033]; LGALS1 (BioGRID) [PMID 35271311]; LIMK2 (IntAct/BioGRID) [PMID 25852190, 32707033]; LIMS1 (BioGRID) [PMID 35271311]; LLGL1 (BioGRID) [PMID 35271311]; LRRC40 (IntAct/BioGRID) [PMID 25036637]; LRRK1 (BioGRID) [PMID 20697350]; MAGEA11 (BioGRID) [PMID 22891251]; MAGED2 (IntAct/BioGRID) [PMID 22863883, 25036637]; MAK (IntAct/BioGRID) [PMID 32707033]; MAP2K1 (IntAct/BioGRID) [PMID 31980649]; MAP2K2 (BioGRID) [PMID 33961781]; MAP2K7 (IntAct/BioGRID) [PMID 32707033]; MAP3K1 (IntAct/DIP/BioGRID) [PMID 14743216]; MAP3K21 (IntAct/BioGRID) [PMID 32707033, 35271311].
FKBP5 interacts with MAP3K6 (IntAct/BioGRID) [PMID 28514442, 33961781]; MAP3K7 (IntAct/DIP/BioGRID/HPRD) [PMID 14743216, 32707033, 33961781, 35831314]; MAP3K8 (IntAct) [PMID 25036637]; MAP4K1 (BioGRID) [PMID 32640226]; MAPK12 (IntAct/BioGRID) [PMID 32707033]; MAPK13 (IntAct/BioGRID) [PMID 32707033]; MAPK15 (IntAct/BioGRID) [PMID 32707033]; MAPK3 (IntAct/BioGRID) [PMID 31980649]; MAPK4 (IntAct/BioGRID) [PMID 32707033]; MAPK7 (BioGRID) [PMID 35271311]; MAPT (IntAct/BioGRID) [PMID 20071522, 30382094, 35244772]; MARK4 (BioGRID) [PMID 35271311]; MCM2 (BioGRID) [PMID 35271311]; MCM3 (BioGRID) [PMID 22863883, 35271311]; MCM4 (IntAct/BioGRID) [PMID 25036637, 35271311]; MCM5 (IntAct/BioGRID) [PMID 22863883, 25036637]; MCM6 (BioGRID) [PMID 35271311]; MCM7 (IntAct/BioGRID) [PMID 25036637, 35271311]; MCM8 (BioGRID) [PMID 35271311]; MCMBP (IntAct/BioGRID) [PMID 25036637, 32296183, 33961781, 35271311]; MELK (BioGRID) [PMID 35271311]; MORF4L2 (IntAct) [PMID 25036637]; MOS (IntAct/BioGRID) [PMID 25036637, 26186194, 28514442, 32707033, 33961781]; MOV10 (BioGRID) [PMID 35271311]; MTBP (BioGRID) [PMID 35271311].
FKBP5 interacts with MTMR7 (BioGRID) [PMID 28675297]; MTO1 (BioGRID) [PMID 35271311]; MUSK (IntAct) [PMID 25036637]; NANS (BioGRID) [PMID 35271311]; NAT10 (BioGRID) [PMID 35271311]; NCAPG2 (BioGRID) [PMID 35271311]; NDUFA3 (BioGRID) [PMID 35271311]; NEIL3 (BioGRID) [PMID 35271311]; NEK11 (IntAct/BioGRID) [PMID 28514442, 33961781]; NEK4 (IntAct/BioGRID) [PMID 32707033, 35271311]; NFKBIB (BioGRID) [PMID 35831314]; NLRP12 (IntAct) [PMID 25036637]; NMT1 (BioGRID) [PMID 35271311]; NOC2L (BioGRID) [PMID 35271311]; NOD1 (IntAct) [PMID 25036637]; NR1H3 (IntAct) [PMID 25036637]; NR2C2 (BioGRID/HPRD) [PMID 14743216, 30463901]; NR3C1 (IntAct/BioGRID) [PMID 20661446, 25036637, 35271311]; NR3C2 (BioGRID) [PMID 20661446]; NSD2 (BioGRID) [PMID 35271311]; NSUN2 (BioGRID) [PMID 35271311]; NSUN5 (BioGRID) [PMID 35271311]; NTRK1 (IntAct/BioGRID) [PMID 25921289, 35384245]; NUDC (IntAct/BioGRID) [PMID 25036637, 35271311]; NUDCD2 (BioGRID) [PMID 35271311].
FKBP5 interacts with NUDCD3 (IntAct/BioGRID) [PMID 25036637, 28363942, 35271311]; NUP160 (BioGRID) [PMID 35271311]; NUP85 (BioGRID) [PMID 35271311]; NYNRIN (BioGRID) [PMID 35271311]; OBI1 (IntAct) [PMID 25036637]; OGA (IntAct/BioGRID) [PMID 22863883, 25036637]; OGFR (BioGRID) [PMID 22863883]; OGT (BioGRID) [PMID 32994395]; P2RY6 (IntAct/BioGRID) [PMID 30833792]; PAICS (BioGRID) [PMID 35831314]; PALLD (BioGRID) [PMID 35831314]; PCBP1 (BioGRID) [PMID 35831314]; PDCD11 (BioGRID) [PMID 35271311]; PDCD2 (IntAct/BioGRID) [PMID 25036637]; PDHB (BioGRID) [PMID 35271311]; PDIK1L (IntAct/BioGRID) [PMID 28514442, 33961781]; PDK2 (IntAct/BioGRID) [PMID 32707033]; PGR (IntAct/BioGRID/HPRD) [PMID 12538866, 20661446, 22891251, 33846359]; PHLPP1 (IntAct/BioGRID) [PMID 19615732, 27880917, 28363942, 30734931]; PHLPP2 (BioGRID) [PMID 28363942]; PI4KA (BioGRID) [PMID 35271311]; PIH1D1 (BioGRID) [PMID 35271311]; PIK3C2A (BioGRID) [PMID 35271311]; PINK1 (BioGRID) [PMID 30734931, 33961781]; PIPOX (IntAct/BioGRID) [PMID 26186194, 28514442, 33961781].
FKBP5 interacts with PIWIL1 (IntAct) [PMID 25036637]; PIWIL2 (IntAct) [PMID 25036637]; PIWIL4 (IntAct) [PMID 25036637]; PKN2 (BioGRID) [PMID 35271311]; PKN3 (IntAct/BioGRID) [PMID 32707033]; PLA2G4A (BioGRID) [PMID 35271311]; PLCE1 (BioGRID) [PMID 33961781]; PLD2 (BioGRID) [PMID 35271311]; PLEKHH1 (BioGRID) [PMID 35271311]; PNPLA2 (IntAct/BioGRID) [PMID 25036637]; POLD1 (BioGRID) [PMID 35271311]; POLE (BioGRID) [PMID 35271311]; POLR1B (BioGRID) [PMID 35271311]; POLR2B (BioGRID) [PMID 35271311]; POLR2E (BioGRID) [PMID 35271311]; POLR3B (BioGRID) [PMID 35271311]; POTEE (BioGRID) [PMID 35271311]; PPIB (BioGRID) [PMID 33961781]; PPP2R1A (BioGRID) [PMID 35271311]; PPP2R1B (BioGRID) [PMID 35271311]; PPP2R5C (BioGRID) [PMID 35271311]; PPP2R5D (BioGRID) [PMID 35271311]; PPP5C (BioGRID) [PMID 35271311]; PPWD1 (BioGRID) [PMID 35271311]; PRDX2 (BioGRID) [PMID 35831314].
FKBP5 interacts with PRKAA1 (IntAct/BioGRID) [PMID 23455922, 25852190, 35271311]; PRKACA (BioGRID) [PMID 33957083]; PRKACB (IntAct/BioGRID) [PMID 28514442, 33961781]; PRKACG (IntAct/BioGRID) [PMID 32707033]; PRKCQ (BioGRID) [PMID 35271311]; PRKD3 (BioGRID) [PMID 35271311]; PRKDC (BioGRID) [PMID 35271311]; PRKN (BioGRID) [PMID 35244772, 35256949]; PRKX (IntAct/BioGRID) [PMID 32707033, 33961781]; PRPF8 (BioGRID) [PMID 35271311]; PRR14L (BioGRID) [PMID 35271311]; PRRC2C (BioGRID) [PMID 35831314]; PRRX1 (BioGRID) [PMID 33961781]; PSKH1 (IntAct/BioGRID) [PMID 32707033]; PSKH2 (IntAct/BioGRID) [PMID 26186194, 28514442, 32707033, 33961781]; PSME1 (BioGRID) [PMID 35831314]; PSME3 (BioGRID) [PMID 35271311]; PTDSS2 (BioGRID) [PMID 35271311]; PTEN (BioGRID) [PMID 28675297, 29117568]; PTGES3 (IntAct/BioGRID) [PMID 20661446, 25036637, 33961781, 35271311]; PTK2 (BioGRID) [PMID 35271311]; PTOV1 (BioGRID) [PMID 35271311]; PTP4A3 (BioGRID) [PMID 28675297]; PYGB (IntAct/BioGRID) [PMID 30021884, 35271311]; PYGL (IntAct/BioGRID) [PMID 25036637, 35271311].
FKBP5 interacts with QKI (BioGRID) [PMID 33961781]; RAB1A (BioGRID) [PMID 35831314]; RAD54B (BioGRID) [PMID 35271311]; RADX (IntAct/BioGRID) [PMID 25036637, 35271311]; RAF1 (BioGRID) [PMID 35271311]; RAG1 (IntAct) [PMID 25036637]; RCL1 (BioGRID) [PMID 35271311]; RECQL4 (BioGRID) [PMID 29229926]; REL (IntAct) [PMID 14743216]; REXO5 (BioGRID) [PMID 35271311]; RGS11 (IntAct) [PMID 25036637]; RIPK3 (BioGRID) [PMID 21903422]; RIPK4 (IntAct/BioGRID) [PMID 26972000]; RPAP3 (BioGRID) [PMID 35271311]; RPF2 (BioGRID) [PMID 35271311]; RPS6KA4 (BioGRID) [PMID 33961781]; RPS6KB2 (BioGRID) [PMID 25324306, 33961781]; RSU1 (BioGRID) [PMID 35271311]; RUVBL1 (BioGRID) [PMID 35271311]; RUVBL2 (BioGRID) [PMID 35271311]; SACS (BioGRID) [PMID 35271311]; SERPINH1 (IntAct/BioGRID) [PMID 30021884]; SF3B2 (BioGRID) [PMID 35831314]; SGK1 (IntAct/BioGRID) [PMID 26186194, 28514442, 33961781]; SGK2 (IntAct/BioGRID) [PMID 25852190, 32707033, 33961781].
FKBP5 interacts with SHPRH (BioGRID) [PMID 35271311]; SIK3 (IntAct/BioGRID) [PMID 32707033]; SIM2 (IntAct) [PMID 25036637]; SKIC2 (BioGRID) [PMID 35271311]; SKIC3 (BioGRID) [PMID 35271311]; SMARCAL1 (BioGRID) [PMID 35271311]; SMARCD2 (IntAct) [PMID 25036637]; SMG8 (BioGRID) [PMID 35271311]; SPTAN1 (IntAct/BioGRID) [PMID 30021884]; SRMS (IntAct/BioGRID) [PMID 32707033, 33961781]; STIP1 (IntAct/DIP/BioGRID) [PMID 21170051, 35271311]; STK11 (IntAct/BioGRID) [PMID 14676191, 20562859, 25036637, 25852190, 28514442, 32707033 and 2 more]; STK32A (IntAct/BioGRID) [PMID 32707033]; STK33 (IntAct/BioGRID) [PMID 32707033]; STK35 (IntAct/BioGRID) [PMID 28514442, 33961781]; STK40 (IntAct/BioGRID) [PMID 28089446, 32707033]; STX12 (BioGRID) [PMID 35271311]; SUGT1 (IntAct/BioGRID) [PMID 25036637, 35271311]; SYMPK (BioGRID) [PMID 29395067]; TAB1 (BioGRID/HPRD) [PMID 14743216, 35831314]; TAB2 (HPRD) [PMID 14743216]; TAB3 (HPRD) [PMID 14743216]; TEDC1 (IntAct/BioGRID) [PMID 25036637]; TESK2 (IntAct/BioGRID) [PMID 25036637, 32707033]; TINF2 (IntAct/BioGRID) [PMID 26496610].
FKBP5 interacts with TLE3 (BioGRID) [PMID 26344197]; TOMM70 (BioGRID) [PMID 35271311]; TOP2A (BioGRID) [PMID 35271311]; TOP2B (BioGRID) [PMID 35271311]; TPM3 (BioGRID) [PMID 22863883]; TRAP1 (BioGRID) [PMID 22863883, 35271311]; TRIM25 (IntAct/BioGRID) [PMID 28169297, 29117863]; TRIM28 (BioGRID) [PMID 29955894]; TRIM56 (IntAct) [PMID 25036637]; TRIM67 (BioGRID) [PMID 36215168]; TRMT2A (BioGRID) [PMID 35271311]; TRMT6 (BioGRID) [PMID 33961781, 35271311]; TSSK1B (IntAct/BioGRID) [PMID 32707033]; TSSK2 (IntAct/BioGRID) [PMID 32707033]; TSSK6 (IntAct/BioGRID) [PMID 25852190, 32707033, 33961781]; TTC4 (IntAct/BioGRID) [PMID 25036637, 35271311]; TTF2 (BioGRID) [PMID 35271311]; TTI1 (BioGRID) [PMID 35271311]; TUBA1A (IntAct/BioGRID) [PMID 25036637]; TUBB3 (BioGRID) [PMID 35244772]; TUT4 (BioGRID) [PMID 35271311]; TXNRD1 (BioGRID) [PMID 35831314]; ULK3 (IntAct/BioGRID) [PMID 26186194, 28514442, 32707033, 33961781]; UQCRB (BioGRID) [PMID 35271311]; URB2 (BioGRID) [PMID 35271311].
FKBP5 interacts with URI1 (BioGRID) [PMID 35271311]; USP15 (BioGRID) [PMID 33135363]; USP18 (IntAct) [PMID 25036637]; USP49 (IntAct/BioGRID) [PMID 19615732, 25036637, 28363942, 34431227]; USP53 (BioGRID) [PMID 32511815]; USP7 (BioGRID) [PMID 22863883]; WDR6 (BioGRID) [PMID 35271311]; WDR90 (IntAct/BioGRID) [PMID 28514442, 33961781]; WRAP73 (BioGRID) [PMID 35271311]; WSB2 (IntAct) [PMID 25036637]; XRCC3 (IntAct/BioGRID) [PMID 26496610]; YTHDC2 (BioGRID) [PMID 35271311]; ZG16B (BioGRID) [PMID 33961781]; ZRANB1 (BioGRID) [PMID 35944360].
FKBP5 is in a complex with CDC37 (CORUM) [PMID 14743216]; CHUK (CORUM) [PMID 14743216]; HSP90AA1 (CORUM) [PMID 14743216]; HSP90AB1 (CORUM) [PMID 14743216]; IKBKE (CORUM) [PMID 14743216]; KTN1 (CORUM) [PMID 14743216]; MAP3K7 (CORUM) [PMID 14743216]; NFKBIB (CORUM) [PMID 14743216]; TAB1 (CORUM) [PMID 14743216]; TAB2 (CORUM) [PMID 14743216]; TAB3 (CORUM) [PMID 14743216].